PFOCR Pathways 2023
Organism: Homo sapiens
Source: Enrichr
Each entry lists genes read from a pathway figure of a published paper.

PAK1, CREB3L2, FRS2, MCL1, ATF5 (PMC3069685 F2)
FANCI, FANCD2, USP1, BRCA2, ATR (PMC3069698 F1)
IRS1, IRS2, IGFBP3, IGF1, PDK1 (PMC3069928 F1)
APCS, CD40, CD1D1, APC, CD28, CD1D, ICOS (PMC3070484 F1)
EIF4B, MAK, PLP2, PDK1, MTOR (PMC8039959 F2)
ZRANB3, CEBPD, PTEN, KRAS, HES1, RALGDS, HES5 (PMC3070611 F4)
SOCS3, CNTF, FOS, PTEN, DLK1 (PMC3070659 F1)
EGR1, NUP50, IFNG, SRF, FOS, HMGN1 (PMC3070842 F1)
SEMA3A, IL6, IFNG, NOS2, PDK1, MMP9 (PMC4346319 F2)
RAD21, STAG2, NIPBL, MYC, NANOG, SMC3 (PMC3070859 F1)
GSK3B, PTEN, PDK1, MTOR, FOXO3 (PMC3791171 F2)
CR1, C4B, C5, FH, CR2, TCN1, C4A, FLNB (PMC3073741 F1)
POMC, BDNF, CPE, NPY, TRH, CRH, AGRP, PYY (PMC3073855 F1)
TH, AMT, MAK, MET, TNF (PMC6709694 F4)
CCNB1-PS, CCNB1, CDKN2A, MDM4, TP53, MTR, MDM2 (PMC3075259 F4)
SLFN11, TDP1, TOP1, ATR, TP53 (PMC6324668 F1)
XPA, RHO, ATM, BRCA2, XPC, ATR (PMC3075645 F8)
CASP9, BAD, PTEN, MTOR, MDM2 (PMC3076281 F3)
RNF135, MAVS, TBK1, IRF3, TRIM25, TRAF3 (PMC5494602 F9)
XBP1, TRAF2, ATF6, ATF4, SOD1 (PMC3076924 F4)
IRF1, C5, GSK3B, CXCR4, TCN1, TLR4 (PMC3077082 F3)
TLR2, MYD88, CSF3, STAT3, TLR4 (PMC3077082 F6)
EGF, JUN, SMO, SPR, PTEN (PMC3077214 F1)
GALE, FLT3, IL6R, EGFR, JAK2 (PMC3077378 F7)
MED1, TRHR, TRH, PRL, GATA2, TSHB (PMC3077393 F8)
FOXA2, MYD88, JUND, SRC, SP1, TGFA, MUC4, EGFR (PMC6470985 F3)
OAT, ARG1, ARG2, NAGS, CP (PMC7660678 F1)
BCL2, BAX, BID, MCL1, ATF4 (PMC3078187 F1)
E2F1, BAX, ATM, BRCA1, ATR, ATRIP, MDM2 (PMC3078503 F4)
CPO, ABCB10, FECH, ABCB7, UROD, ABCB6 (PMC3079059 F1)
YWHAE, YWHAB, DVL2, NPHP4, AMOT (PMC3678733 F1)
CASP9, APAF1, LMNB1, BCL2, PARK7, VDAC2, BID (PMC4628672 F3)
MYD88, AIM2, MAVS, TLR9, TREX1, TRAF3 (PMC3080846 F1)
SKI, PDP1, AKT1, AKT2, PDK1 (PMC3080858 F6)
CCR2, IL4R, CDH1, TNF, MMP9 (PMC3081180 F7)
BECN1, LAMP2, ULK1, ALG12, MTOR, ATG14, ATG5 (PMC3081520 F2)
FAS, FADD, ATG7, ATG14, ATG5, ATG12 (PMC3081520 F4)
RHEB, BAD, BAX, TSC2, TSC1, MTOR, MDM2 (PMC3082499 F5)
SRC, BAD, STAT3, FOS, MTOR (PMC3082570 F1)
RNF11, RELA, CD40, LTBR, TAX1BP1, ITCH, RELB (PMC3083931 F1)
